octopamine biosynthetic process (GO:0006589)
Homo sapiens, miEAA, GO Annotations indirect mature

microRNAs (4):
hsa-miR-335-5p, hsa-miR-96-5p, hsa-miR-21-5p, hsa-miR-591
